# euchromatin binding

Organism: Nakaseomyces glabratus CBS 138
Source: Gene Ontology annotations
Aspect: molecular function
Evidence codes: IEA electronic annotation

Binding to euchromatin, a dispersed and relatively uncompacted form of chromatin.

Genes annotated directly (1):
- CAGL0I01584g: enables, IEA

Identifier: GO:1990188
Parent terms: is a chromatin binding
